Disease: congenital diarrhea 14
Species: Rattus norvegicus
Database: Rat Genome Database disease ontology annotations
Description: A disease characterized by diffuse arterial hypoplasia and diarrhea within the first year of life. Caused by compound heterozygous mutation in the GRWD1 gene on chromosome 19q13.
Identifier: DOID:9009332
Synonyms: DIAR14; GRWD1-RELATED DISORDER
Parent terms: is a congenital diarrhea
Evidence codes: ISO sequence orthology

Genes annotated directly (1):
- Grwd1 (glutamate-rich WD repeat containing 1): ISO from OMIM; ISO from ClinVar PMID:25741868
